Organism: Homo sapiens
Source: Enrichr library Rare Diseases GeneRIF ARCHS4 Predictions
Set type: genes associated with a disease
Resource: https://www.ncbi.nlm.nih.gov/gene/about-generif

Genes (200):
TNC COL5A2 GPR176 PRRX2 TRIOBP PAMR1 ITGB5 VCL COL6A2 SCARF2 CHPF2 AFAP1 CPZ WNT5B VIM COL6A1 CITED2 CCDC80 CCN1 KIRREL1 PLOD1 ECE1 TPM4 SLIT3 ANGPTL2
FBLN2 TEAD2 CEMIP EMILIN1 MPRIP SERPINH1 LOXL2 THBS2 BGN SVEP1 LAMB1 MFGE8 ZYX MYLK SH3PXD2A RECK LAYN SASH1 FKBP10 FBN1 LOX CTSK THBS1 TNFRSF11B MXRA8
PDLIM7 PDGFRB VASN SLC12A4 NDST1 NLGN2 HTRA1 COL12A1 SNX33 IGFBP6 SH3BP4 FRMD6 KANK2 PLPP3 CTHRC1 COL1A2 PODN CNOT12 GAS1 ADAMTS2 PTK7 SEPTIN11 LAMA2 COPZ2 AEBP1
ELN LLGL1 CREB3L1 CDH11 GAS6 SSC5D LAMA4 SELENON LOXL1 ISLR STC2 MXRA5 SH3PXD2B SKI IGFBP4 MYL9 DOCK1 LPAR1 PCOLCE DCN FN1 SYDE1 CALD1 CCN2 FSTL1
DCHS1 GREM1 POFUT2 SPARC ADAMTSL1 NFATC4 PRRX1 LTBP2 FGFR1 COL5A1 MMP2 RAB11FIP5 CDC42BPB EFEMP2 YAP1 TMEM119 CLIC4 TEAD1 ITGB1 CAVIN1 PXDN LAMC1 LATS2 TMTC1 SHC1
CLMP TAGLN MRC2 TGFB1I1 RARG P3H3 COL4A2 LRRC15 MYOF GPX8 COL11A1 DDR2 C1R PARVA SFRP4 FKBP9 FERMT2 GPC1 ITGA11 NID2 LTBP1 RCN3 JCAD CD248 COL10A1
TWIST2 IRAG1 PCDHGA12 ARHGEF17 ABL1 ATP8B2 TEAD3 TRAM2 CKAP4 PCDH18 HDLBP CALU ATP2B4 EHD2 ADAMTS1 MYH9 MRGPRF CRIM1 RAI14 ADAM33 FBLN5 VEGFC EVC COL1A1 ZC3H7B
EXT1 CRTAP FLNA ACTN1 HEG1 ADGRA2 ANTXR1 NOTCH2 FZD2 THY1 DKK3 COL18A1 MARVELD1 LAMB2 NID1 COL16A1 SH3RF3 PTGIS CYTH3 COL6A3 ZCCHC24 TIMP2 ADAMTS7 ITGBL1 LRP1

Gene set: Syndactyly type 3
